# regulation of DNA-templated transcription

Organism: Aspergillus nidulans FGSC A4
Source: Gene Ontology annotations
Aspect: biological process
Evidence codes: IBA biological aspect of ancestor; IDA direct assay; IEA electronic annotation; IMP mutant phenotype

Any process that modulates the frequency, rate or extent of cellular DNA-templated transcription.

Genes annotated directly (4):
- abaA (transcription factor AbaA): acts upstream of or within, IDA PMID:8139553 | involved in, IEA
- ANIA_02016 (protein amyR): acts upstream of or within, IDA PMID:11318101; IMP PMID:11318101 | involved in, IEA
- ANIA_05218 (protein metZ): involved in, IEA | acts upstream of or within, IMP PMID:25391366
- uaY: involved in, IEA | acts upstream of or within, IMP PMID:7729421; IMP PMID:9218768

Genes annotated directly: involved in, IBA; IEA (24):
- ANIA_00094 (uncharacterized protein)
- ANIA_00568 (Zn(II)2Cys6 transcription factor)
- ANIA_00680 (Zn(II)2Cys6 transcription factor domain-containing protein)
- ANIA_01028 (fungal specific transcription factor domain-containing protein)
- ANIA_01599 (protein pbcR)
- ANIA_01824 (uncharacterized protein)
- ANIA_03502 (putative C6 transcription factor)
- ANIA_03668 (putative PHD finger domain protein)
- ANIA_03769 (Zn(II)2Cys6 transcription factor)
- ANIA_04486 (protein leuB)
- ANIA_04618 (MYB DNA-binding domain protein)
- ANIA_04744 (transcription factor domain-containing protein)
- ANIA_04985 (forkhead domain protein)
- ANIA_05070 (Zn(II)2Cys6 transcription factor domain-containing protein)
- ANIA_05118 (MYB DNA-binding domain protein)
- ANIA_06759 (Zn(II)2Cys6 transcription factor domain-containing protein)
- ANIA_06790 (Zn(II)2Cys6 transcription factor domain-containing protein)
- ANIA_07596 (uncharacterized protein)
- ANIA_08211 (putative PHD transcription factor (Rum1))
- ANIA_09147 (putative C6 transcription factor (War1))
- ANIA_09293 (transcription factor domain-containing protein)
- ANIA_09395 (uncharacterized protein)
- ANIA_11093 (uncharacterized protein)
- set2 (SET and WW domain protein)

Genes annotated directly: involved in, IEA (413):
ANIA_04750, ANIA_00885, ANIA_01924, ANIA_03911, ANIA_02036, ANIA_04361, ANIA_09328, ANIA_03768, ANIA_11228, ANIA_05170, ANIA_10789, ANIA_01927, ANIA_00533, ANIA_00138, ANIA_08391, ANIA_00937, ANIA_06747, ANIA_02242, ANIA_03506, ANIA_06667, ANIA_00742, ANIA_08772, ANIA_03868, farB1, ANIA_00096,
ANIA_03944, ANIA_07788, ANIA_01569, ANIA_00388, hapX, ANIA_02241, ANIA_01829, ANIA_10976, ANIA_09292, ANIA_05498, ANIA_05651, ANIA_00835, ANIA_08529, ANIA_00668, acuM, ANIA_11818, ANIA_03684, ANIA_07072, ANIA_10606, ANIA_08643, ANIA_11185, ANIA_08916, ANIA_08596, ANIA_04343, ANIA_10670,
ANIA_08973, ANIA_01736, ANIA_00223, ANIA_07507, ANIA_10597, ANIA_05533, ANIA_05279, ANIA_10979, atrR, ANIA_08164, ANIA_00928, xlnR, qutA, ANIA_10262, facB, ANIA_06998, jhd1, mac1, ANIA_04785, ANIA_03986, ANIA_03071, ANIA_04002, ANIA_02375, ANIA_08655, ANIA_05040,
ANIA_06129, ANIA_08506, ANIA_03420, ANIA_06221, ANIA_07343, ANIA_08918, ANIA_04118, ANIA_05806, ANIA_03154, ANIA_07189, pacG, ANIA_01929, ANIA_02944, ANIA_10600, ANIA_11099, ANIA_03050, afoA, nirA, ANIA_10105, ANIA_04268, spt4, rscE, ANIA_10716, ANIA_01406, ANIA_03369,
ANIA_08858, ANIA_04626, ANIA_08885, ANIA_07592, soh1, ANIA_01368, ANIA_02597, prtT, ANIA_02001, ANIA_08298, ANIA_01705, ANIA_06846, ANIA_10912, ANIA_03835, ANIA_10334, mpt, ANIA_04489, ANIA_00619, ANIA_02615, lreB, ANIA_11073, ANIA_01077, ANIA_09050, ANIA_03650, ANIA_08103,
ANIA_01812, ANIA_08778, ANIA_06884, ANIA_05274, ANIA_08431, ANIA_05405, ANIA_02672, ANIA_10961, ANIA_02725, ANIA_04120, ANIA_07776, ANIA_10550, ANIA_02354, ANIA_08949, ANIA_04585, ANIA_10679, ANIA_00083, adaB, ANIA_10638, ANIA_00863, ANIA_10541, ANIA_05259, ANIA_04185, ANIA_07942, ANIA_08473,
ANIA_08735, ANIA_00507, ANIA_10957, ANIA_09025, ANIA_05431, ANIA_03075, ANIA_08460, ANIA_04001, ANIA_08079, ANIA_08035, srrA, ANIA_05412, ANIA_08930, ANIA_05691, ANIA_05898, ANIA_10083, ANIA_08732, ANIA_05052, ANIA_01729, ANIA_00162, ANIA_10491, ANIA_02780, ANIA_07379, ANIA_08590, ANIA_03969,
ANIA_05390, ANIA_08535, ANIA_05182, ANIA_06173, ANIA_11112, ANIA_07118, ANIA_07921, ANIA_10548, ANIA_03900, ANIA_06832, ANIA_00853, clcA, ANIA_07346, napA, ANIA_01584, yaf9, ANIA_05077, ANIA_00718, atnN, ANIA_08161, hacA, ANIA_08355, ANIA_08177, apdR, ANIA_10467,
ANIA_08125, ANIA_03290, ANIA_05870, ANIA_07971, ANIA_07073, esa1, ANIA_00748, ANIA_02854, ANIA_10543, ANIA_04324, ANIA_05955, ANIA_05609, ANIA_07163, ANIA_07508, ANIA_08666, atfB, ANIA_02677, ANIA_05924, ANIA_10911, ANIA_03108, ANIA_04972, ANIA_08111, ANIA_08441, ANIA_01546, ANIA_12314,
ANIA_04247, ANIA_06392, ANIA_01232, ANIA_09017, sclB, ANIA_06762, ANIA_07223, ANIA_02667, ANIA_08894, ANIA_02278, ANIA_02367, ANIA_06062, ANIA_10294, ANIA_05220, ANIA_06430, ANIA_07867, ANIA_05299, ANIA_01641, ANIA_00026, ANIA_04521, ANIA_06715, ANIA_10331, ANIA_11195, ANIA_10120, ANIA_10192,
ANIA_08902, nsdD, ANIA_00153, ANIA_04026, ANIA_01893, hir1, ANIA_05859, ANIA_01820, ANIA_03501, creA, ANIA_04175, ANIA_03217, ANIA_00202, ANIA_08377, ANIA_07923, ANIA_01402, hapB, ANIA_07061, sreA, ANIA_07332, ANIA_04123, ANIA_00951, ANIA_11165, ANIA_08938, acuK,
ANIA_01217, ANIA_02009, hymA, ANIA_04524, ANIA_08101, ANIA_02644, ANIA_10423, ANIA_06030, ANIA_02839, ANIA_03300, ANIA_07190, ANIA_10897, ANIA_03385, ANIA_02763, ANIA_02136, ANIA_07919, ANIA_09013, ANIA_04837, ANIA_11169, ANIA_04527, ANIA_00808, flbD, ANIA_03269, ANIA_01060, argEF,
ANIA_05555, ANIA_06218, ANIA_11222, ANIA_01004, ANIA_00825, ANIA_07661, ANIA_08774, ANIA_08509, ANIA_02826, ANIA_09026, steA, ANIA_02324, ANIA_02553, ANIA_08753, ANIA_02650, ANIA_02020, ANIA_01848, ANIA_10128, atfA, ANIA_03863, farA, ANIA_05775, ANIA_05929, ANIA_08447, areA,
ANIA_10300, dbaA, ANIA_02782, ANIA_03280, ANIA_06091, ANIA_04933, ANIA_09516, ANIA_09043, ANIA_11098, ANIA_02852, aflR, ANIA_05808, ANIA_07734, ANIA_10910, ANIA_01678, ANIA_00364, ANIA_03356, ANIA_08645, eaf3, ANIA_02025, ANIA_01536, ANIA_00766, ANIA_10295, ANIA_01303, ANIA_02785,
ANIA_08345, ANIA_10463, ANIA_11216, ANIA_06788, ANIA_03433, ANIA_01518, rsmA, ANIA_10504, ANIA_07951, ANIA_02422, amdR, alnR, ANIA_01183, ANIA_11793, ANIA_09458, ANIA_03683, ANIA_02905, ANIA_03391, ANIA_06166, ANIA_02296, ANIA_00671, mdpE, ANIA_10775, ANIA_05640, ANIA_05294,
ANIA_09373, ANIA_09047, ANIA_00902, ANIA_03637, ANIA_06015, ANIA_04096, lreA, ANIA_06889, MAT1, flbB, fphA, ANIA_04900, ANIA_08636, ANIA_10659, ANIA_08426, ANIA_06837, ANIA_06322, alcR, ANIA_00197, ANIA_06684, cpcA, ANIA_04485, ANIA_08469, hosA, rlmA,
ANIA_11003, ANIA_03250, ANIA_09141, ANIA_01690, ANIA_08129, ANIA_02122, ANIA_04606, ANIA_06828, ANIA_13001, ANIA_06396, ANIA_07376, kapC, ANIA_01686

Genes annotated directly: involved in, IBA (16):
- ANIA_00134 (protein arginine N-methyltransferase)
- ANIA_01984 (putative transcription regulator BDF1)
- ANIA_01987 (uncharacterized protein)
- ANIA_02487 (actin-related protein ARP5)
- ANIA_02652 (fungal specific transcription factor domain-containing protein)
- ANIA_02857 (putative PHD finger domain protein)
- ANIA_03096 (protein arginine methyltransferase RmtB)
- ANIA_03533 (uncharacterized protein)
- ANIA_04764 (putative histone-lysine N-methyltransferase (Ash1))
- ANIA_05570 (protein phoW)
- ANIA_05911 (putative chromatin remodeling complex subunit (Arp8))
- ANIA_08088 (fungal specific transcription factor domain-containing protein)
- ANIA_08187 (protein prwA)
- ANIA_09126 (putative PHD finger domain protein)
- rmtA (protein-arginine omega-N methyltransferase HMT1)
- ura7 (small subunit rRNA maturation protein UTP4)

Further genes annotated to more specific terms (222):
ANIA_05583, ANIA_06675, ANIA_03065, ANIA_00879, wetA, ANIA_01545, AN1226, ANIA_08232, brlA, ANIA_02270, ANIA_06295, ANIA_02078, ANIA_08663, utp10, ANIA_03353, ANIA_09117, ANIA_11118, hapE, ANIA_05598, ANIA_02208, ANIA_01024, asqA, sconB, srb5, swc4,
ANIA_00556, ANIA_01298, epl1, ANIA_04013, ANIA_04561, rvb1, zfpA, srb8, ANIA_05973, ANIA_04510, ANIA_06512, asf1, pacC, ANIA_11212, ANIA_07580, ANIA_05643, htz1, ANIA_06085, ANIA_06312, ANIA_05078, ANIA_06109, flbA, ANIA_02700, ANIA_00387, ANIA_04263,
ANIA_03994, ANIA_05494, ANIA_07106, ANIA_02957, ANIA_04981, ANIA_06578, med7, qutR, ANIA_03693, rvb2, ANIA_02718, ANIA_05966, ANIA_00310, ANIA_01265, ANIA_04861, ANIA_03760, ANIA_05420, znfA, stuA, nmrA, ANIA_04821, ANIA_10043, ANIA_00253, rgr1, nut1,
ANIA_06806, ANIA_07681, MED19, ANIA_00291, ANIA_06733, ANIA_05510, ANIA_10832, ANIA_02701, ANIA_06575, ANIA_05980, ANIA_02748, nctB, kin28, ANIA_06264, ANIA_05099, ANIA_04878, ANIA_03549, ANIA_04210, rpt4, ccr4, orsD, ANIA_05894, aldA, rai1, ace1,
sin4, ANIA_05659, ANIA_10059, ANIA_00709, ANIA_03074, ANIA_01902, ANIA_01669, ANIA_00333, ANIA_05375, gcnE, ANIA_01997, ANIA_01962, ANIA_07170, ANIA_10640, fcpA, ANIA_06503, ANIA_06446, ANIA_07297, ssuA, flbC, med6, ANIA_10492, ssn8, ANIA_08076, ANIA_05476,
ptkA, ANIA_05349, ANIA_03178, sec13, ANIA_02850, rpt3, ANIA_07719, ANIA_09352, ANIA_04236, hxnR, ANIA_02956, ANIA_08271, ANIA_03578, ANIA_04720, ANIA_10970, crzA, arp4, ssn3, ANIA_04570, cyp6, mbf1, ANIA_05003, ANIA_04648, toa2, ANIA_10623,
ANIA_10546, ANIA_00396, rrd1, ANIA_07695, ANIA_06988, ANIA_02973, ANIA_02211, srb4, ANIA_02811, ANIA_00486, ANIA_11162, ANIA_01416, pob3, ANIA_05871, ANIA_01649, rcoA, ANIA_10524, ANIA_03761, srb7, ANIA_03926, ANIA_08092, somA, ANIA_09538, creB, psrA,
ANIA_01453, ANIA_01272, ANIA_08190, AN10449, ANIA_04062, nut2, ANIA_09164, cdcA, ANIA_04320, nap1, ANIA_07584, ANIA_10432, ANIA_10953, ANIA_10132, ANIA_07300, hir3, sebA, ANIA_07553, schA, ANIA_10551, hdaA, MAT2, ANIA_08817, hulA, creC,
ANIA_10517, ANIA_07434, ANIA_03667, rpt1, med8, ace2, ANIA_08357, ANIA_00719, ANIA_03063, ANIA_02046, amdX, basR, ANIA_00273, ANIA_04160, spt6, pkaA, pin1, ANIA_00440, spt5, ANIA_04894, snf4, ste20

Identifier: GO:0006355
Synonyms: regulation of cellular transcription, DNA-dependent; regulation of transcription, DNA-dependent; regulation of transcription, DNA-templated
Parent terms: is a regulation of gene expression; is a regulation of RNA biosynthetic process
Regulates: regulates DNA-templated transcription
Child terms with annotated genes: regulation of transcription by RNA polymerase I (9); regulation of transcription by RNA polymerase II (592); regulation of transcription by RNA polymerase III (6); regulation of mating-type specific transcription, DNA-templated (1); regulation of DNA-templated transcription elongation (18); negative regulation of DNA-templated transcription (54); positive regulation of DNA-templated transcription (249); carbon catabolite regulation of transcription (3); regulation of transcription by glucose (1); nitrogen catabolite regulation of transcription (1); regulation of DNA-templated transcription initiation (16)
